# TSHZ2 (teashirt zinc finger homeobox 2)

Organism: Homo sapiens
Source: ChEA3 tissue library, adipose
Content: genes co-expressed with the factor in samples of this tissue

Co-expressed genes (300):
EBF1 ZNF704 NFIB ANKRD12 BICRAL MRTFB ABLIM1 NTRK2 TCF4 SHE EPB41L2 WNK1 CFLAR ITSN2 SMARCA2 ERICH1 ARID4A NFIA SORBS1 FRY COBLL1 NCOA1 KMT2E TNRC6A ITSN1
PREX2 MDM4 KIAA1671 WASF2 STARD9 N4BP2L2 AFF1 NPIPB4 TACC1 RNF180 PPP1R12B BCL2 GPR155 DYNC2I1 ATF7IP KLF8 PER3 ZNF366 OGA MT-ND5 SNX1 GARNL3 SASH1 TRMT10B AC013461.1
BRD10 SHROOM4 CELF2 CEP68 ABCA10 CNTNAP3B GOLGA4 PDZD2 RBMS2 FREM1 PPP1R9A EEF2K MAST4 NBPF10 ANKRD40 CEP126 GATAD2B SIK2 PTPRB AR FGD5 ARHGEF6 FIGN ZNF280D NPIPB5
TNS1 DIAPH2 PCDHB16 ARHGAP21 DENND11 DNM3 NKTR SESTD1 SRRM1 FRMD4B ARPIN THSD7A ELK4 BMPR2 SP1 CASP10 UTRN POU2F1 NFAT5 AFDN RNF38 CWF19L2 EPAS1 SOX5 SYNPO
DNAAF9 MARF1 BOD1L1 LRRC8C CD93 ATP2B4 LRCH1 NSD3 PARD3B CAPS2 ZNF662 TFDP2 NUP214 RCOR3 SH3D19 GSE1 SECISBP2 KLHL3 CEP112 ZC3H6 ATP9A DDR2 CDS2 GAB2 NHSL2
POGZ PGM5 MTSS1 CD34 ZNF592 MAGI1 KANSL1 CTNND1 DMD PTPN21 SLC68A2P KDM7A BAZ2B CACHD1 NBPF14 ALPK1 PCM1 ARHGEF7 CFAP69 ZNF471 RALGAPA2 KDM3B PHLDB1 FOXN3 FLT1
GABRE OLFML1 TTC3P1 LPP KIF16B NR2C2 DOCK9 ADAM22 NBPF19 APBB2 MYO5C MTURN KDM3A A2M PRKCH CENATAC B4GALNT2 ZNF33A TCF7L2 TJP1 LYST CARINH HLF MPV17L PLEKHH2
TAF8 RABGAP1L MTMR12 MCTP1 WWP1 KLF11 KMT5B ADCYAP1R1 CYP46A1 MAP4 SENP7 MOB3B THSD7B ARNT PKP4 SEMA6A F8 ZNF429 PLXNA4 ZNF326 GOLGB1 EIF4EBP2 GABPB2 ZEB2 HYCC2
FLI1 TACR1 DMAC2L BLTP1 RUNX1T1 RCSD1 EIF4E3 ITGA1 RNF19A DGKH DSC2 CCND2 RBPMS SCAF11 PBRM1 GHR JAM2 RBM28 ZNF621 FOXJ3 CLASP2 GNAL GTF2IRD2B ABCA8 CREBRF
ZNF292 EFHC1 CRYBG3 MYO6 ITIH5 GPATCH8 FGF13 MCC ANKRD36B COL25A1 ARID1B GALR1 ERG SH3BGRL2 FAM13A PALMD RSF1 PIK3CB DMTF1 EFCAB14 C2CD2 KMT2C LAMA3 DGKE PIAS1
RBMS3 CALM1 ABCA9 ZSCAN30 ATRX RAB11FIP1P1 AGO4 PPP1R13B KAT6B ITPKB INO80D PTPRM UBN2 PPM1L CCNI KALRN MTUS1 AKAP9 WIPF2 BAZ2A AGO3 WAC HERC2P9 GCSAML THRB
AC024560.3 CEP162 PEG3 CCSER1 FRMD3 FBXO25 ZNF431 KANSL1L NOVA1 KCNC4 DICER1 MAPT FRYL EXOC6B SYCP1 SPARCL1 ZFP3 KCTD12 SMG1 GAB1 ARPP19 HIP1 AKAP11 AP000347.2 MAML2
